tropomyosin binding
Sus scrofa, Gene Ontology annotations

Binding to tropomyosin, a protein associated with actin filaments both in cytoplasm and, in association with troponin, in the thin filament of striated muscle.

Identifier: GO:0005523
Parent terms: is a cytoskeletal protein binding
Aspect: molecular function
Evidence codes: IBA biological aspect of ancestor; IEA electronic annotation

Genes annotated directly (6):
- NEBL (nebulette): enables, IEA
- S100A6 (S100 calcium binding protein A6): enables, IEA
- TMOD3 (tropomodulin 3): enables, IEA
- TNNT1 (troponin T1, slow skeletal type): enables, IBA
- TNNT2 (troponin T2, cardiac type): enables, IBA; IEA
- TNNT3 (troponin T3, fast skeletal type): contributes to, IEA

Genes annotated directly: enables, IEA; IBA (6):
- FRMD4B (FERM domain containing 4B)
- TMOD4 (tropomodulin 4)
- LMOD1 (leiomodin 1)
- LMOD2 (leiomodin 2)
- TMOD2 (tropomodulin 2)
- TMOD1 (tropomodulin 1)
